Organism: Homo sapiens
Source: Enrichr library lncHUB lncRNA Co-Expression
Set type: genes whose expression correlates most with the named gene across public RNA-seq samples
Resource: https://amp.pharm.mssm.edu/lnchub/

Genes (100):
ACAD11, AGO2, ALKAL2, ALMS1, ANKAR, ATP11C, BRWD3, C11orf65, CACNA1C, CEP85L, CHRM2, CLDN20, CLEC18A, CLEC18B, CLEC18C, DAB2, DGKH, DIAPH2, DIP2C-AS1, DYSF, DZIP1L, EML1, ENPEP, FAT4, FBXO17,
FILIP1, GJC1, GPATCH2L, GPR135, GPR21, GPR52, HAPSTR1, HMBOX1, INO80D, INSR, ITGA1, KANSL1L, KCNK3, KLF8, KLHL15, KSR1, LPP, MAP3K2, MAP7D3, MBD5, MBNL1, MEF2A, MYO9A, NPHP3-ACAD11, OCLM,
OTUD3, PDK1, PHACTR2, PHC3, PHKA2, PHLDB2, PLEKHA1, PLN, POFUT4, POU5F2, PPP1R12B, PRKG1, PTAR1, RBM33, RBPMS, RC3H1, REV1, RIF1, RIT1, RORA, SHPRH, SLC60A2, SLC6A13, SLC9C1, SMYD4,
SPATA31G1, STARD9, STX2, TAS2R13, TAS2R19, TAS2R30, TAS2R31, TAS2R4, TBL1X, TET1, TNRC6B, TNS1, TRAF6, TSPAN18, TTBK2, TTC28, UBN2, UBXN7, VPS13A, ZNF160, ZNF395, ZNF449, ZNF451, ZNF611, ZNF891

Set: TSPAN18-AS1
